# very-long-chain enoyl-CoA reductase activity

Organism: Xenopus tropicalis
Source: Gene Ontology annotations
Aspect: molecular function
Evidence codes: IBA biological aspect of ancestor; IEA electronic annotation

Catalysis of the reaction: a very-long-chain 2,3-saturated fatty acyl-CoA + NADP+ = a very-long-chain (2E)-enoyl-CoA + H+ + NADPH. This reaction is the fourth (reduction) step of the four-step fatty acid elongation cycle in the endoplasmic reticulum that extends fatty acids of C-16 or longer with an additional 2-C unit.

Genes annotated directly (2):
- tecr (trans-2,3-enoyl-CoA reductase): enables, IEA; IBA
- tecrl2 (trans-2,3-enoyl-CoA reductase-like 2): enables, IEA; IBA

Identifier: GO:0102758
Parent terms: is a oxidoreductase activity, acting on the CH-CH group of donors, NAD or NADP as acceptor
